GO term: circulatory system development
Species: Macaca mulatta
Database: Gene Ontology annotations
Description: The process whose specific outcome is the progression of the circulatory system over time, from its formation to the mature structure. The circulatory system is the organ system that passes nutrients (such as amino acids and electrolytes), gases, hormones, blood cells, etc. to and from cells in the body to help fight diseases and help stabilize body temperature and pH to maintain homeostasis.
Identifier: GO:0072359
Parent terms: is a system development; is a animal gross anatomical part developmental process
Child terms with annotated genes: vasculature development (239); heart development (247)
Aspect: biological process
Further genes annotated only to more specific terms: 412
Evidence codes: IBA biological aspect of ancestor; IEA electronic annotation; ISS sequence or structural similarity

Genes annotated directly (5):
- CRB2 (crumbs cell polarity complex component 2): involved in, IEA; ISS (happens during gastrulation)
- HEY1 (hes related family bHLH transcription factor with YRPW motif 1): involved in, IEA; IBA
- HEY2 (hes related family bHLH transcription factor with YRPW motif 2): involved in, IEA; IBA
- SLC2A10 (solute carrier family 2 member 10): involved in, IEA; IBA
- SLC2A12 (solute carrier family 2 member 12): involved in, IBA

Genes annotated directly: involved in, IEA (11):
- MYH10 (myosin heavy chain 10)
- NXN (nucleoredoxin)
- ACVR1 (activin A receptor type 1)
- HSPG2 (heparan sulfate proteoglycan 2)
- MYH11 (myosin heavy chain 11)
- FBN1 (fibrillin 1)
- MYH9 (myosin heavy chain 9)
- ACVRL1 (activin A receptor like type 1)
- NOTCH3 (notch receptor 3)
- SLIT2 (slit guidance ligand 2)
- HEYL (hes related family bHLH transcription factor with YRPW motif like)
